GO term: thiosulfate transmembrane transporter activity
Species: Saccharomyces cerevisiae S288C
Database: Gene Ontology annotations
Description: Enables the transfer of thiosulfate ions, HS2O3(1-), from one side of a membrane to the other.
Identifier: GO:0015117
Synonyms: thiosulphate transporter activity
Parent terms: is a sulfur compound transmembrane transporter activity
Aspect: molecular function
Evidence codes: IBA biological aspect of ancestor

Genes annotated directly (1):
- DIC1 (Dic1p): enables, IBA
